Organism: Homo sapiens
Source: Enrichr library Azimuth 2023
Set type: marker genes of a cell type
Resource: https://azimuth.hubmapconsortium.org/

Genes (9):
- BLK (BLK proto-oncogene, Src family tyrosine kinase)
- SP140 (SP140 nuclear body protein)
- ADAM28 (ADAM metallopeptidase domain 28)
- VPREB3 (V-set pre-B cell surrogate light chain 3)
- CD79A (CD79a molecule)
- LINC00926 (long independently transcribed non-coding RNA 926)
- CD22 (CD22 molecule)
- CD79B (CD79b molecule)
- BANK1 (B cell scaffold protein with ankyrin repeats 1)

Set: Lung v1-L2-B
